Disease: autosomal dominant distal hereditary motor neuronopathy 4
Species: Danio rerio
Database: Alliance of Genome Resources disease annotations
Description: A distal hereditary motor neuropathy that has material basis in heterozygous mutation in the HSPB3 gene on 5q11.2.
Identifier: DOID:0111209
Synonyms: DHMN2C; distal hereditary motor neuronopathy, Harding type IIC; distal hereditary motor neuronopathy type 2C; distal hereditary motor neuronopathy, type IIC; distal hereditary motor neuropathy, autosomal dominant 4; distal hereditary motor neuropathy, Harding type IIC
Parent terms: is a autosomal dominant distal hereditary motor neuronopathy
Evidence codes: IEA electronic annotation

Associated genes (1):
- hspb3 (heat shock protein family B (small) member 3): implicated via orthology, IEA based on HSPB3 (Hsa)
